Gene class: Predicted membrane proteins (part 2 of 2)
Species: Homo sapiens
Database: Human Protein Atlas

Genes, continued:
NPIPB8, NPIPB9, NPR1, NPR2, NPR3, NPSR1, NPTN, NPY1R, NPY2R, NPY4R, NPY4R2, NPY5R, NRCAM, NRG1, NRG2, NRG3, NRG4, NRK, NRM, NRN1, NRP1, NRP2, NRROS, NRSN1, NRSN2,
NRXN1, NRXN2, NRXN3, NSDHL, NSG1, NSG2, NT5E, NTM, NTRK1, NTRK2, NTRK3, NTSR1, NTSR2, NUAK2, NUDC, NUP205, NUP210, NUP210L, NUP88, NUP93, NUP98, NUS1, NXPE1, OCA2, OCIAD1,
OCIAD2, OCLN, OCSTAMP, ODF4, ODR4, OGFOD3, OLR1, OMA1, OPA3, OPALIN, OPN1LW, OPN1MW, OPN1MW2, OPN1MW3, OPN1SW, OPN3, OPN4, OPN5, OPRD1, OPRK1, OPRL1, OPRM1, OR10A2, OR10A3, OR10A4,
OR10A5, OR10A6, OR10A7, OR10AC1, OR10AD1, OR10AG1, OR10C1, OR10D3, OR10G2, OR10G3, OR10G4, OR10G6, OR10G7, OR10G8, OR10G9, OR10H1, OR10H2, OR10H3, OR10H4, OR10H5, OR10J1, OR10J3, OR10J4, OR10J5, OR10K1,
OR10K2, OR10P1, OR10Q1, OR10R2, OR10S1, OR10T2, OR10V1, OR10W1, OR10X1, OR10Z1, OR11A1, OR11G2, OR11H1, OR11H12, OR11H2, OR11H4, OR11H6, OR11H7, OR11L1, OR12D1, OR12D2, OR12D3, OR13A1, OR13C2, OR13C3,
OR13C4, OR13C5, OR13C7, OR13C8, OR13C9, OR13D1, OR13F1, OR13G1, OR13H1, OR13J1, OR14A16, OR14A2, OR14C36, OR14I1, OR14J1, OR14K1, OR14L1, OR1A1, OR1A2, OR1B1, OR1C1, OR1D2, OR1D5, OR1E1, OR1E2,
OR1F1, OR1G1, OR1I1, OR1J1, OR1J2, OR1J4, OR1K1, OR1L1, OR1L3, OR1L4, OR1L6, OR1L8, OR1M1, OR1N1, OR1N2, OR1P1, OR1Q1, OR1R1, OR1S1, OR1S2, OR2A1, OR2A12, OR2A14, OR2A2, OR2A25,
OR2A4, OR2A42, OR2A5, OR2A7, OR2AE1, OR2AG1, OR2AG2, OR2AJ1, OR2AK2, OR2AP1, OR2AT4, OR2B11, OR2B2, OR2B3, OR2B6, OR2B8, OR2C1, OR2C3, OR2D2, OR2D3, OR2F1, OR2F2, OR2G2, OR2G3, OR2G6,
OR2H1, OR2H2, OR2I1, OR2J1, OR2J2, OR2J3, OR2K2, OR2L13, OR2L2, OR2L3, OR2L5, OR2L8, OR2M2, OR2M3, OR2M4, OR2M5, OR2M7, OR2S2, OR2T1, OR2T10, OR2T11, OR2T12, OR2T2, OR2T27, OR2T29,
OR2T3, OR2T33, OR2T34, OR2T35, OR2T4, OR2T5, OR2T6, OR2T8, OR2V1, OR2V2, OR2W1, OR2W3, OR2Y1, OR2Z1, OR3A1, OR3A2, OR3A3, OR4A15, OR4A16, OR4A47, OR4A5, OR4A8, OR4B1, OR4C11, OR4C12,
OR4C13, OR4C15, OR4C16, OR4C3, OR4C45, OR4C46, OR4C5, OR4C6, OR4D1, OR4D10, OR4D11, OR4D2, OR4D5, OR4D6, OR4D9, OR4E1, OR4E2, OR4F15, OR4F16, OR4F17, OR4F21, OR4F29, OR4F3, OR4F4, OR4F5,
OR4F6, OR4K1, OR4K13, OR4K14, OR4K15, OR4K17, OR4K2, OR4K3, OR4K5, OR4L1, OR4M1, OR4M2, OR4M2-OT1, OR4M2B, OR4N2, OR4N4, OR4N4C, OR4N5, OR4P4, OR4Q2, OR4Q3, OR4S1, OR4S2, OR4X1, OR4X2,
OR51A2, OR51A4, OR51A7, OR51B2, OR51B4, OR51B5, OR51B6, OR51C1, OR51D1, OR51E1, OR51E2, OR51F1, OR51F2, OR51G1, OR51G2, OR51I1, OR51I2, OR51L1, OR51M1, OR51Q1, OR51S1, OR51T1, OR51V1, OR52A1, OR52A5,
OR52B2, OR52B4, OR52B6, OR52D1, OR52E1, OR52E2, OR52E4, OR52E5, OR52E6, OR52E8, OR52H1, OR52I1, OR52I2, OR52J3, OR52K1, OR52K2, OR52L1, OR52M1, OR52N1, OR52N2, OR52N4, OR52N5, OR52P1, OR52R1, OR52W1,
OR56A1, OR56A3, OR56A4, OR56A5, OR56B1, OR56B2, OR56B4, OR5A1, OR5A2, OR5AC1, OR5AC2, OR5AK2, OR5AK3P, OR5AL1, OR5AN1, OR5AP2, OR5AR1, OR5AS1, OR5AU1, OR5B12, OR5B17, OR5B2, OR5B21, OR5B3, OR5BS1,
OR5C1, OR5D13, OR5D14, OR5D16, OR5D18, OR5D3, OR5F1, OR5G3, OR5H1, OR5H14, OR5H15, OR5H2, OR5H6, OR5H8, OR5I1, OR5J2, OR5K1, OR5K2, OR5K3, OR5K4, OR5L1, OR5L2, OR5M1, OR5M10, OR5M11,
OR5M3, OR5M8, OR5M9, OR5P2, OR5P3, OR5T1, OR5T2, OR5T3, OR5V1, OR5W2, OR6A2, OR6B1, OR6B2, OR6B3, OR6C1, OR6C2, OR6C3, OR6C4, OR6C6, OR6C65, OR6C68, OR6C70, OR6C74, OR6C75, OR6C76,
OR6F1, OR6J1, OR6K2, OR6K3, OR6K6, OR6M1, OR6N1, OR6N2, OR6P1, OR6Q1, OR6S1, OR6T1, OR6V1, OR6X1, OR6Y1, OR7A10, OR7A17, OR7A5, OR7C1, OR7C2, OR7D2, OR7D4, OR7E24, OR7G1, OR7G2,
OR7G3, OR8A1, OR8B12, OR8B2, OR8B3, OR8B4, OR8B8, OR8D1, OR8D2, OR8D4, OR8G1, OR8G2P, OR8G3, OR8G5, OR8H1, OR8H2, OR8H3, OR8I2, OR8J1, OR8J2, OR8J3, OR8K1, OR8K3, OR8K5, OR8S1,
OR8U1, OR8U3, OR9A1P, OR9A2, OR9A4, OR9G1, OR9G4, OR9H1, OR9I1, OR9K2, OR9Q1, OR9Q2, ORAI1, ORAI2, ORAI3, ORC3, ORMDL1, ORMDL2, ORMDL3, OSBPL5, OSBPL8, OSCAR, OSMR, OSR2, OST4,
OSTC, OSTM1, OTOF, OTOP1, OTOP2, OTOP3, OTULINL, OXA1L, OXER1, OXGR1, OXTR, P2RX1, P2RX2, P2RX3, P2RX4, P2RX5, P2RX6, P2RX7, P2RY1, P2RY10, P2RY11, P2RY12, P2RY13, P2RY14, P2RY2,
P2RY4, P2RY6, P2RY8, P4HTM, PAAF1, PABIR3, PACC1, PACRG, PALD1, PAM, PANX1, PANX2, PANX3, PAPOLA, PAPOLG, PAPPA2, PAQR3, PAQR4, PAQR5, PAQR6, PAQR7, PAQR8, PAQR9, PARL, PARM1,
PARP16, PARVA, PARVB, PARVG, PAX6, PBXIP1, PCDH1, PCDH10, PCDH11X, PCDH11Y, PCDH12, PCDH15, PCDH17, PCDH18, PCDH19, PCDH20, PCDH7, PCDH8, PCDH9, PCDHA1, PCDHA10, PCDHA11, PCDHA12, PCDHA13, PCDHA2,
PCDHA3, PCDHA4, PCDHA5, PCDHA6, PCDHA7, PCDHA8, PCDHA9, PCDHAC1, PCDHAC2, PCDHB1, PCDHB10, PCDHB11, PCDHB12, PCDHB13, PCDHB14, PCDHB15, PCDHB16, PCDHB2, PCDHB3, PCDHB4, PCDHB5, PCDHB6, PCDHB7, PCDHB8, PCDHB9,
PCDHGA1, PCDHGA10, PCDHGA11, PCDHGA12, PCDHGA2, PCDHGA3, PCDHGA4, PCDHGA5, PCDHGA6, PCDHGA7, PCDHGA8, PCDHGA9, PCDHGB1, PCDHGB2, PCDHGB3, PCDHGB4, PCDHGB5, PCDHGB6, PCDHGB7, PCDHGC3, PCDHGC4, PCDHGC5, PCLO, PCMT1, PCNX1,
PCNX2, PCNX3, PCNX4, PCSK4, PCSK5, PCSK7, PDCD1, PDCD1LG2, PDE3A, PDE3B, PDGFRA, PDGFRB, PDIA6, PDIK1L, PDLIM5, PDPN, PDZK1IP1, PEAR1, PECAM1, PEDS1, PEDS1-UBE2V1, PEMT, PERP, PEX10, PEX11A,
PEX11B, PEX11G, PEX12, PEX13, PEX14, PEX16, PEX2, PEX26, PEX3, PFDN1, PFN2, PGAP1, PGAP2, PGAP3, PGAP4, PGAP6, PGRMC1, PGRMC2, PHACTR1, PHEX, PHKG1, PHKG2, PHLDB2, PHTF1, PHTF2,
PI16, PI4KA, PIANP, PIAS2, PIEZO1, PIEZO2, PIGA, PIGB, PIGC, PIGF, PIGG, PIGH, PIGK, PIGM, PIGN, PIGO, PIGP, PIGQ, PIGR, PIGS, PIGT, PIGU, PIGV, PIGW, PIGX,
PIGY, PIGZ, PIK3IP1, PILRA, PILRB, PIM2, PIP4P1, PIP4P2, PIRT, PISD, PJVK, PKD1, PKD1L1, PKD1L2, PKD1L3, PKD2, PKD2L1, PKD2L2, PKDREJ, PKHD1, PKHD1L1, PKMYT1, PKN2, PLA2G15, PLA2G6,
PLA2R1, PLAAT1, PLAAT2, PLAAT3, PLAAT4, PLAUR, PLB1, PLD3, PLD4, PLD5, PLD6, PLET1, PLGRKT, PLIN1, PLLP, PLN, PLOD2, PLP1, PLP2, PLPP1, PLPP2, PLPP3, PLPP4, PLPP5, PLPP6,
PLPP7, PLPPR1, PLPPR2, PLPPR3, PLPPR4, PLPPR5, PLSCR3, PLSCR4, PLSCR5, PLVAP, PLXDC1, PLXDC2, PLXNA1, PLXNA2, PLXNA3, PLXNA4, PLXNB1, PLXNB2, PLXNB3, PLXNC1, PLXND1, PMEL, PMEPA1, PMIS2, PMP22,
PNKD, PNLDC1, PNPLA6, PNPLA7, PNPLA8, PODXL, PODXL2, POLR1E, POMGNT1, POMK, POMT1, POMT2, POPDC1, POPDC2, POPDC3, POR, PORCN, PPAN-P2RY11, PPFIA1, PPIL3, PPM1L, PPP1R3A, PPP1R3F, PRAC2, PRAF2,
PREB, PRIMA1, PRKAA2, PRLHR, PRLR, PRND, PRNP, PROCR, PROKR1, PROKR2, PROM1, PROM2, PRPH2, PRPS1, PRRC1, PRRG1, PRRG2, PRRG3, PRRG4, PRRT1, PRRT1B, PRRT2, PRRT3, PRRT4, PRSS48,
PRSS8, PRTG, PRUNE2, PRXL2A, PSCA, PSEN1, PSEN2, PSENEN, PSG9, PSKH1, PSKH2, PSMD1, PSMD2, PTAFR, PTCH1, PTCH2, PTCHD1, PTCHD3, PTCHD4, PTCRA, PTDSS1, PTDSS2, PTGDR, PTGDR2, PTGER1,
PTGER2, PTGER3, PTGER4, PTGES, PTGFR, PTGFRN, PTGIR, PTGIS, PTH1R, PTH2R, PTK7, PTPMT1, PTPN1, PTPN2, PTPN5, PTPRA, PTPRB, PTPRC, PTPRD, PTPRE, PTPRF, PTPRG, PTPRH, PTPRJ, PTPRK,
PTPRM, PTPRN, PTPRN2, PTPRO, PTPRQ, PTPRR, PTPRS, PTPRT, PTPRU, PTPRZ1, PTRH2, PTTG1IP, PTTG1IP2, PVR, PVRIG, PXDN, PXMP2, PXMP4, QARS1, QRFPR, QSOX1, QSOX2, RAB3GAP2, RAB5IF, RABAC1,
RABGAP1, RABGAP1L, RAD51B, RAET1E, RAET1G, RAET1L, RALGAPA1, RALGAPA2, RAMP1, RAMP2, RAMP3, RANBP17, RASGEF1B, RBL1, RCE1, RCN3, RDH10, RDH16, RDM1, RECK, REELD1, REEP1, REEP2, REEP3, REEP4,
REEP5, REEP6, RELCH, RELL1, RELL2, RELT, RER1, RET, RETREG1, RETREG2, RETREG3, RETSAT, RFT1, RGMB, RGR, RGS9BP, RGSL1, RHAG, RHBDD1, RHBDD2, RHBDD3, RHBDF1, RHBDF2, RHBDL1, RHBDL2,
RHBDL3, RHBG, RHCE, RHCG, RHD, RHEX, RHO, RHOT1, RHOT2, RIC1, RIC3, RMDN2, RMDN3, RMND1, RMP64, RNASEK, RNASEK-C17orf49, RNF103, RNF112, RNF121, RNF122, RNF128, RNF13, RNF130, RNF133,
RNF139, RNF144A, RNF144B, RNF145, RNF148, RNF149, RNF150, RNF152, RNF167, RNF170, RNF175, RNF180, RNF182, RNF183, RNF185, RNF186, RNF19A, RNF19B, RNF213, RNF215, RNF217, RNF222, RNF223, RNF225, RNF228,
RNF229, RNF24, RNF26, RNF43, RNF5, RNFT1, RNFT2, ROBO1, ROBO2, ROBO3, ROBO4, ROM1, ROR1, ROR2, ROS1, RPAP1, RPAP2, RPGR, RPL9, RPN1, RPN2, RPRM, RPRML, RPS10, RPS15A,
RPS6KA3, RPTOR, RRBP1, RRH, RRM2, RRM2B, RRP12, RTL1, RTN1, RTN2, RTN3, RTN4, RTN4R, RTP1, RTP2, RTP3, RTP4, RTP5, RUSF1, RXFP1, RXFP2, RXFP3, RXFP4, RYK, RYR1,
RYR2, RYR3, S100A10, S1PR1, S1PR2, S1PR3, S1PR4, S1PR5, SAA2-SAA4, SACM1L, SAMD5, SAMD8, SAMTOR, SARAF, SAXO6, SAYSD1, SBK1, SBK2, SBK3, SC5D, SCAF11, SCAMP1, SCAMP2, SCAMP3, SCAMP4,
SCAMP5, SCAP, SCARA3, SCARA5, SCARB1, SCARB2, SCARF1, SCARF2, SCART1, SCCPDH, SCD, SCD5, SCIMP, SCN10A, SCN11A, SCN1A, SCN1B, SCN2A, SCN2B, SCN3A, SCN3B, SCN4A, SCN4B, SCN5A, SCN7A,
SCN8A, SCN9A, SCNN1A, SCNN1B, SCNN1D, SCNN1G, SCO1, SCO2, SCTR, SDC1, SDC2, SDC3, SDC4, SDHC, SDHD, SDK1, SDK2, SDR16C5, SDR42E1, SDR42E2, SDSL, SEC11A, SEC11C, SEC22A, SEC22B,
SEC22C, SEC61A1, SEC61A2, SEC61B, SEC61G, SEC62, SEC63, SECTM1, SEL1L, SEL1L2, SEL1L3, SELE, SELENOI, SELENOK, SELENOP, SELENOS, SELENOT, SELL, SELP, SELPLG, SEMA4A, SEMA4B, SEMA4C, SEMA4D, SEMA4F,
SEMA4G, SEMA5A, SEMA5B, SEMA6A, SEMA6B, SEMA6C, SEMA6D, SEMA7A, SEPSECS, SERAC1, SERF1A, SERF1B, SERINC1, SERINC2, SERINC3, SERINC4, SERINC5, SERP1, SERP2, SERPINB13, SERTM1, SERTM2, SETD5, SETDB1, SEZ6,
SEZ6L, SEZ6L2, SF3B1, SFT2D1, SFT2D2, SFT2D3, SFXN1, SFXN2, SFXN3, SFXN4, SFXN5, SGCA, SGCB, SGCD, SGCE, SGCG, SGCZ, SGMS1, SGMS2, SGPL1, SGPP1, SGPP2, SGSM3, SH3TC1, SHISA2,
SHISA3, SHISA4, SHISA5, SHISA6, SHISA7, SHISA8, SHISA9, SHISAL1, SHISAL2A, SHISAL2B, SHLD2, SHOC1, SI, SIDT1, SIDT2, SIGIRR, SIGLEC1, SIGLEC10, SIGLEC11, SIGLEC12, SIGLEC14, SIGLEC15, SIGLEC5, SIGLEC6, SIGLEC7,
SIGLEC8, SIGLEC9, SIGLECL1, SIGMAR1, SIK1, SIK2, SIK3, SIRPA, SIRPB1, SIRPB2, SIRPG, SIT1, SLAMF1, SLAMF6, SLAMF7, SLAMF8, SLAMF9, SLC10A1, SLC10A2, SLC10A3, SLC10A4, SLC10A5, SLC10A6, SLC10A7, SLC11A1,
SLC11A2, SLC12A1, SLC12A2, SLC12A3, SLC12A4, SLC12A5, SLC12A6, SLC12A7, SLC12A8, SLC12A9, SLC13A1, SLC13A2, SLC13A3, SLC13A4, SLC13A5, SLC14A1, SLC14A2, SLC15A1, SLC15A2, SLC15A3, SLC15A4, SLC15A5, SLC16A1, SLC16A10, SLC16A11,
SLC16A12, SLC16A13, SLC16A14, SLC16A2, SLC16A3, SLC16A4, SLC16A5, SLC16A6, SLC16A7, SLC16A8, SLC16A9, SLC17A1, SLC17A2, SLC17A3, SLC17A4, SLC17A5, SLC17A6, SLC17A7, SLC17A8, SLC17A9, SLC18A1, SLC18A2, SLC18A3, SLC18B1, SLC19A1,
SLC19A2, SLC19A3, SLC1A1, SLC1A2, SLC1A3, SLC1A4, SLC1A5, SLC1A6, SLC1A7, SLC20A1, SLC20A2, SLC22A1, SLC22A10, SLC22A11, SLC22A12, SLC22A13, SLC22A14, SLC22A15, SLC22A16, SLC22A17, SLC22A2, SLC22A23, SLC22A24, SLC22A25, SLC22A3,
SLC22A31, SLC22A4, SLC22A5, SLC22A6, SLC22A7, SLC22A8, SLC22A9, SLC23A1, SLC23A2, SLC23A3, SLC24A1, SLC24A2, SLC24A3, SLC24A4, SLC24A5, SLC25A10, SLC25A11, SLC25A14, SLC25A15, SLC25A16, SLC25A17, SLC25A18, SLC25A19, SLC25A2, SLC25A20,
SLC25A22, SLC25A23, SLC25A24, SLC25A25, SLC25A26, SLC25A27, SLC25A28, SLC25A29, SLC25A3, SLC25A30, SLC25A31, SLC25A32, SLC25A33, SLC25A34, SLC25A35, SLC25A36, SLC25A38, SLC25A39, SLC25A4, SLC25A40, SLC25A42, SLC25A43, SLC25A44, SLC25A45, SLC25A46,
SLC25A47, SLC25A48, SLC25A5, SLC25A51, SLC25A52, SLC25A53, SLC25A6, SLC26A1, SLC26A11, SLC26A2, SLC26A3, SLC26A4, SLC26A5, SLC26A6, SLC26A7, SLC26A8, SLC26A9, SLC27A1, SLC27A2, SLC27A3, SLC27A4, SLC27A5, SLC27A6, SLC28A1, SLC28A2,
SLC28A3, SLC29A1, SLC29A2, SLC29A3, SLC29A4, SLC2A1, SLC2A10, SLC2A11, SLC2A12, SLC2A13, SLC2A14, SLC2A2, SLC2A3, SLC2A4, SLC2A5, SLC2A6, SLC2A7, SLC2A8, SLC2A9, SLC30A1, SLC30A10, SLC30A2, SLC30A3, SLC30A4, SLC30A5,
SLC30A6, SLC30A7, SLC30A8, SLC30A9, SLC31A1, SLC31A2, SLC32A1, SLC33A1, SLC33A2, SLC34A1, SLC34A2, SLC34A3, SLC35A1, SLC35A2, SLC35A3, SLC35A4, SLC35A5, SLC35B1, SLC35B2, SLC35B3, SLC35B4, SLC35C1, SLC35D1, SLC35D2, SLC35D3,
SLC35D4, SLC35E1, SLC35E2B, SLC35E3, SLC35E4, SLC35F1, SLC35F2, SLC35F3, SLC35F4, SLC35F5, SLC35F6, SLC35G1, SLC35G2, SLC35G3, SLC35G4, SLC35G5, SLC35G6, SLC35H1, SLC36A1, SLC36A2, SLC36A3, SLC36A4, SLC37A1, SLC37A2, SLC37A3,
SLC37A4, SLC38A1, SLC38A10, SLC38A11, SLC38A12, SLC38A2, SLC38A3, SLC38A4, SLC38A5, SLC38A6, SLC38A7, SLC38A8, SLC38A9, SLC39A1, SLC39A10, SLC39A11, SLC39A12, SLC39A13, SLC39A14, SLC39A2, SLC39A3, SLC39A4, SLC39A5, SLC39A6, SLC39A7,
SLC39A8, SLC39A9, SLC3A1, SLC3A2, SLC40A1, SLC41A1, SLC41A2, SLC41A3, SLC43A1, SLC43A2, SLC43A3, SLC44A1, SLC44A2, SLC44A3, SLC44A4, SLC44A5, SLC45A1, SLC45A2, SLC45A3, SLC45A4, SLC46A1, SLC46A2, SLC46A3, SLC47A1, SLC47A2,
SLC48A1, SLC49A3, SLC49A4, SLC4A1, SLC4A10, SLC4A11, SLC4A2, SLC4A3, SLC4A4, SLC4A5, SLC4A7, SLC4A8, SLC4A9, SLC50A1, SLC51A, SLC51B, SLC52A1, SLC52A2, SLC52A3, SLC5A1, SLC5A10, SLC5A11, SLC5A12, SLC5A2, SLC5A3,
SLC5A4, SLC5A5, SLC5A6, SLC5A7, SLC5A8, SLC5A9, SLC60A1, SLC60A2, SLC61A1, SLC66A1, SLC66A2, SLC66A3, SLC67A1, SLC67A2, SLC68A1, SLC6A1, SLC6A11, SLC6A12, SLC6A13, SLC6A14, SLC6A15, SLC6A16, SLC6A17, SLC6A18, SLC6A19,
SLC6A2, SLC6A20, SLC6A3, SLC6A4, SLC6A5, SLC6A6, SLC6A7, SLC6A8, SLC6A9, SLC71A1, SLC71A2, SLC75A1, SLC7A1, SLC7A10, SLC7A11, SLC7A13, SLC7A14, SLC7A2, SLC7A3, SLC7A4, SLC7A5, SLC7A6, SLC7A7, SLC7A8, SLC7A9,
SLC8A1, SLC8A2, SLC8A3, SLC8B1, SLC9A1, SLC9A2, SLC9A3, SLC9A4, SLC9A5, SLC9A6, SLC9A7, SLC9A8, SLC9A9, SLC9B1, SLC9B2, SLC9C1, SLC9C2, SLC9D1, SLCO1A2, SLCO1B1, SLCO1B3, SLCO1B3-SLCO1B7, SLCO1C1, SLCO2A1, SLCO2B1,
SLCO3A1, SLCO4A1, SLCO4C1, SLCO5A1, SLCO6A1, SLF1, SLF2, SLFN12L, SLIT2, SLITRK1, SLITRK2, SLITRK3, SLITRK4, SLITRK5, SLITRK6, SLMAP, SLN, SMAD2, SMAGP, SMCO2, SMCO3, SMCO4, SMDT1, SMG5, SMG8,
SMG9, SMIM1, SMIM10, SMIM10L2A, SMIM10L2B, SMIM10L3, SMIM11, SMIM12, SMIM13, SMIM14, SMIM17, SMIM18, SMIM19, SMIM2, SMIM20, SMIM21, SMIM22, SMIM24, SMIM26, SMIM28, SMIM29, SMIM3, SMIM30, SMIM32, SMIM33,
SMIM34, SMIM35, SMIM38, SMIM39, SMIM40, SMIM41, SMIM42, SMIM44, SMIM45, SMIM46, SMIM47, SMIM48, SMIM5, SMIM7, SMIM8, SMIM9, SMLR1, SMO, SMPD2, SMPD3, SMPD4, SMYD4, SNAP23, SNAP47, SNN,
SNORC, SNPH, SNRNP40, SNRPF, SNX13, SNX14, SNX19, SNX25, SOAT1, SOAT2, SORCS1, SORCS2, SORCS3, SORL1, SORT1, SPACA1, SPACA3, SPACA6, SPAG4, SPAG9, SPAM1, SPAST, SPATA3, SPATA31A1, SPATA31A3,
SPATA31A5, SPATA31A6, SPATA31A7, SPATA31C1, SPATA31C2, SPATA31D1, SPATA31D3, SPATA31D4, SPATA31E1, SPATA31F1, SPATA31F3, SPATA31H1, SPATA9, SPCS1, SPCS2, SPEM1, SPEM2, SPEM3, SPESP1-NOX5, SPG11, SPG7, SPI1, SPIN3, SPINT1, SPINT2,
SPN, SPNS1, SPNS2, SPNS3, SPPL2A, SPPL2B, SPPL2C, SPPL3, SPRED1, SPRED2, SPRED3, SPRY1, SPRY2, SPRY3, SPRY4, SPTLC1, SPTLC2, SPTLC3, SPTSSA, SPTSSB, SQLE, SRD5A1, SRD5A2, SRD5A3, SREBF1,
SREBF2, SRPRB, SSBP2, SSMEM1, SSPN, SSR1, SSR2, SSR3, SSR4, SSTR1, SSTR2, SSTR3, SSTR4, SSTR5, ST14, ST3GAL2, ST3GAL3, ST3GAL4, ST3GAL5, ST3GAL6, ST6GAL2, ST6GALNAC1, ST6GALNAC3, ST6GALNAC4, ST6GALNAC6,
ST7, ST7L, ST8SIA1, ST8SIA3, ST8SIA5, STAB1, STAB2, STARD3, STARD3NL, STEAP1, STEAP1B, STEAP2, STEAP3, STEAP4, STIL, STIM1, STIM2, STIMATE, STIMATE-MUSTN1, STING1, STK17A, STK17B, STK36, STK40, STOM,
STOML1, STOML3, STRA6, STRIT1, STRN4, STS, STT3A, STT3B, STUM, STX10, STX12, STX16, STX17, STX18, STX1A, STX1B, STX2, STX3, STX4, STX5, STX6, STX7, STX8, STXBP1, STYK1,
SUCNR1, SUCO, SUN1, SUN2, SUN3, SUN5, SURF1, SURF4, SUSD1, SUSD2, SUSD3, SUSD4, SUSD5, SUSD6, SV2A, SV2B, SV2C, SVOP, SVOPL, SYBU, SYNDIG1, SYNDIG1L, SYNE1, SYNE2, SYNE3,
SYNE4, SYNGR1, SYNGR2, SYNGR3, SYNGR4, SYNJ2BP, SYNPR, SYP, SYPL1, SYPL2, SYS1, SYT1, SYT10, SYT14, SYT15, SYT15B, SYT16, SYT2, SYT3, SYT5, SYT6, SYT7, SYT8, SYT9, SYVN1,
TAAR1, TAAR2, TAAR5, TAAR6, TAAR8, TAAR9, TACR1, TACR2, TACR3, TACSTD2, TAF1B, TAF1D, TAFAZZIN, TANGO6, TAOK2, TAP1, TAP2, TAPBP, TAPBPL, TAPT1, TARM1, TAS1R1, TAS1R2, TAS1R3, TAS2R1,
TAS2R10, TAS2R13, TAS2R14, TAS2R16, TAS2R19, TAS2R20, TAS2R3, TAS2R30, TAS2R31, TAS2R38, TAS2R39, TAS2R4, TAS2R40, TAS2R41, TAS2R42, TAS2R43, TAS2R46, TAS2R5, TAS2R50, TAS2R60, TAS2R7, TAS2R8, TAS2R9, TATDN1, TAX1BP1,
TBC1D10C, TBC1D19, TBC1D20, TBC1D23, TBC1D24, TBC1D26, TBC1D2B, TBC1D3, TBC1D30, TBC1D32, TBC1D3B, TBC1D3C, TBC1D3D, TBC1D3E, TBC1D3F, TBC1D3G, TBC1D3H, TBC1D3I, TBC1D3K, TBC1D3L, TBC1D5, TBC1D7, TBC1D8, TBCD, TBXA2R,
TBXAS1, TCEANC2, TCIRG1, TCTA, TCTN2, TCTN3, TDRKH, TECR, TECRL, TECTA, TECTB, TEDDM1, TEK, TELO2, TENM1, TENM2, TENM3, TENM4, TENT4A, TERT, TEX10, TEX101, TEX2, TEX261, TEX28,
TEX29, TEX38, TEX50, TEX51, TFG, TFR2, TFRC, TGFA, TGFBR1, TGFBR2, TGFBR3, TGFBR3L, TGIF2-RAB5IF, TGOLN2, THAP12, THAP4, THBD, THOC1, THPO, THSD1, THSD7A, THSD7B, THY1, TIE1, TIGIT,
TIMD4, TIMM17A, TIMM17B, TIMM21, TIMM22, TIMM23, TIMM23B, TIMM50, TIMMDC1, TLCD1, TLCD2, TLCD3A, TLCD3B, TLCD4, TLCD4-RWDD3, TLCD5, TLR1, TLR10, TLR2, TLR3, TLR4, TLR5, TLR6, TLR7, TLR8,
TLR9, TM2D1, TM2D2, TM2D3, TM4SF1, TM4SF18, TM4SF19, TM4SF20, TM4SF4, TM4SF5, TM6SF1, TM6SF2, TM7SF2, TM7SF3, TM9SF1, TM9SF2, TM9SF3, TM9SF4, TMBIM1, TMBIM4, TMBIM6, TMC1, TMC2, TMC3, TMC4,
TMC5, TMC6, TMC7, TMC8, TMCC1, TMCC2, TMCC3, TMCO1, TMCO2, TMCO4, TMCO5A, TMDD1, TMED1, TMED10, TMED2, TMED3, TMED4, TMED5, TMED6, TMED7, TMED9, TMEFF1, TMEFF2, TMEM100, TMEM101,
TMEM106A, TMEM106B, TMEM106C, TMEM107, TMEM108, TMEM109, TMEM11, TMEM114, TMEM115, TMEM116, TMEM117, TMEM119, TMEM120A, TMEM120B, TMEM121, TMEM121B, TMEM123, TMEM125, TMEM126A, TMEM126B, TMEM127, TMEM128, TMEM129, TMEM130, TMEM131,
TMEM131L, TMEM132A, TMEM132B, TMEM132C, TMEM132D, TMEM132E, TMEM134, TMEM135, TMEM138, TMEM139, TMEM140, TMEM141, TMEM143, TMEM144, TMEM145, TMEM147, TMEM14A, TMEM14B, TMEM14C, TMEM150A, TMEM150B, TMEM150C, TMEM151A, TMEM151B, TMEM154,
TMEM156, TMEM158, TMEM160, TMEM161A, TMEM161B, TMEM163, TMEM164, TMEM165, TMEM167A, TMEM167B, TMEM168, TMEM169, TMEM17, TMEM170A, TMEM170B, TMEM171, TMEM174, TMEM175, TMEM176A, TMEM176B, TMEM177, TMEM178A, TMEM178B, TMEM179, TMEM179B,
TMEM18, TMEM181, TMEM182, TMEM183A, TMEM184A, TMEM184B, TMEM184C, TMEM185A, TMEM185B, TMEM186, TMEM187, TMEM190, TMEM191B, TMEM191C, TMEM192, TMEM196, TMEM198, TMEM200A, TMEM200B, TMEM200C, TMEM201, TMEM202, TMEM203, TMEM204, TMEM205,
TMEM207, TMEM208, TMEM209, TMEM210, TMEM212, TMEM213, TMEM214, TMEM215, TMEM216, TMEM217, TMEM217B, TMEM218, TMEM219, TMEM220, TMEM221, TMEM222, TMEM223, TMEM225, TMEM225B, TMEM229A, TMEM229B, TMEM230, TMEM231, TMEM232, TMEM233,
TMEM234, TMEM235, TMEM236, TMEM237, TMEM238, TMEM238L, TMEM239, TMEM240, TMEM242, TMEM243, TMEM244, TMEM245, TMEM247, TMEM248, TMEM25, TMEM250, TMEM252, TMEM253, TMEM254, TMEM255A, TMEM255B, TMEM256, TMEM258, TMEM259, TMEM26,
TMEM260, TMEM265, TMEM266, TMEM267, TMEM268, TMEM269, TMEM270, TMEM271, TMEM272, TMEM273, TMEM275, TMEM276, TMEM278, TMEM31, TMEM33, TMEM35A, TMEM35B, TMEM37, TMEM38A, TMEM38B, TMEM39A, TMEM39B, TMEM40, TMEM41A, TMEM41B,
TMEM42, TMEM43, TMEM44, TMEM45A, TMEM45B, TMEM47, TMEM50A, TMEM50B, TMEM51, TMEM52, TMEM53, TMEM54, TMEM59, TMEM59L, TMEM60, TMEM61, TMEM62, TMEM63A, TMEM63B, TMEM63C, TMEM64, TMEM65, TMEM67, TMEM68, TMEM69,
TMEM70, TMEM71, TMEM72, TMEM74, TMEM74B, TMEM79, TMEM80, TMEM81, TMEM82, TMEM86A, TMEM86B, TMEM87A, TMEM87B, TMEM88, TMEM89, TMEM8B, TMEM9, TMEM91, TMEM92, TMEM94, TMEM95, TMEM97, TMEM98, TMEM9B, TMIE,
TMIGD1, TMIGD2, TMIGD3, TMPO, TMPPE, TMPRSS11A, TMPRSS11B, TMPRSS11D, TMPRSS11E, TMPRSS11F, TMPRSS12, TMPRSS13, TMPRSS2, TMPRSS3, TMPRSS4, TMPRSS5, TMPRSS6, TMPRSS7, TMPRSS9, TMT1A, TMTC1, TMTC2, TMTC3, TMTC4, TMUB1,
TMUB2, TMX1, TMX2, TMX3, TMX4, TNFRSF10A, TNFRSF10B, TNFRSF10C, TNFRSF10D, TNFRSF11A, TNFRSF12A, TNFRSF13B, TNFRSF13C, TNFRSF14, TNFRSF17, TNFRSF18, TNFRSF19, TNFRSF1A, TNFRSF1B, TNFRSF21, TNFRSF25, TNFRSF4, TNFRSF8, TNFRSF9, TNFSF10,
TNFSF11, TNFSF13B, TNFSF14, TNFSF8, TNMD, TOMM20, TOMM20L, TOMM22, TOMM5, TOMM7, TOMM70, TOR1AIP1, TOR1AIP2, TOR1B, TP53I11, TP53I13, TPBG, TPBGL, TPCN1, TPCN2, TPM1, TPO, TPRA1, TPSG1, TPTE,
TPTE2, TRABD, TRABD2A, TRAC, TRAF3IP2, TRAF3IP3, TRAM1, TRAM1L1, TRAM2, TRARG1, TRAT1, TRBC1, TRBC2, TRDC, TRDN, TREM1, TREM2, TREML1, TREML2, TREML4, TREX1, TRGC1, TRGC2, TRHDE, TRHR,
TRIB2, TRIL, TRIM13, TRIM55, TRIM59, TRIQK, TRPA1, TRPC1, TRPC3, TRPC4, TRPC5, TRPC6, TRPC7, TRPM1, TRPM2, TRPM3, TRPM4, TRPM5, TRPM6, TRPM7, TRPM8, TRPV1, TRPV2, TRPV3, TRPV4,
TRPV5, TRPV6, TRRAP, TSBP1, TSC1, TSC2, TSHR, TSLIG3B, TSN, TSNARE1, TSPAN1, TSPAN10, TSPAN11, TSPAN12, TSPAN13, TSPAN14, TSPAN15, TSPAN16, TSPAN17, TSPAN18, TSPAN19, TSPAN2, TSPAN3, TSPAN31, TSPAN32,
TSPAN33, TSPAN4, TSPAN5, TSPAN6, TSPAN7, TSPAN8, TSPAN9, TSPO, TSPO2, TSSK1B, TSSK2, TSSK4, TTC13, TTC14, TTC3, TTC33, TTC39A, TTC39B, TTC39C, TTI2, TTN, TTYH1, TTYH2, TTYH3, TUBA8,
TUG1, TUNAR, TUSC3, TVP23A, TVP23B, TVP23C, TVP23C-CDRT4, TXNDC11, TXNDC15, TYR, TYRO3, TYROBP, TYRP1, TYW1, TYW1B, TZMP1, UBA1, UBA2, UBA5, UBA7, UBAC2, UBE2J1, UBE2J2, UBE3A, UBIAD1,
UBR1, UBR2, UBR3, UBR4, UBXN4, UBXN8, UCP1, UCP2, UGCG, UGT1A1, UGT1A10, UGT1A3, UGT1A4, UGT1A5, UGT1A6, UGT1A7, UGT1A8, UGT1A9, UGT2A1, UGT2A2, UGT2A3, UGT2B10, UGT2B11, UGT2B15, UGT2B17,
UGT2B28, UGT2B4, UGT2B7, UGT3A1, UGT3A2, UGT8, ULBP1, ULBP2, ULK4, UMOD, UMODL1, UNC45A, UNC50, UNC5A, UNC5B, UNC5C, UNC5D, UNC79, UNC93A, UNC93B1, UNG, UPK1A, UPK1B, UPK2, UPK3A,
UPK3B, UPK3BL1, UPK3BL2, UQCC1, UQCC3, UQCC4, UQCC5, UQCR10, UQCR11, UQCRQ, URGCP, USE1, USH2A, USP19, USP30, UST, UTS2R, VAMP1, VAMP2, VAMP3, VAMP4, VAMP5, VAMP7, VAMP8, VANGL1,
VANGL2, VAPA, VAPB, VASN, VCAM1, VEGFA, VEZT, VIPR1, VIPR2, VKORC1, VKORC1L1, VLDLR, VMA12, VMA21, VMP1, VN1R1, VN1R2, VN1R4, VN1R5, VNN2, VOPP1, VPS35L, VRK1, VRK2, VSIG1,
VSIG10, VSIG10L, VSIG10L2, VSIG2, VSIG4, VSIG8, VSIR, VSTM1, VSTM4, VSTM5, VTCN1, VTI1A, VTI1B, WAC, WBP1, WBP1L, WDFY4, WDHD1, WDR17, WDR33, WDR83OS, WFS1, WHRN, WLS, WNT10A,
WNT2B, WNT4, WWP1, XBP1, XCR1, XG, XK, XKR3, XKR4, XKR5, XKR6, XKR7, XKR8, XKR9, XKRX, XPO7, XPR1, YIF1A, YIF1B, YIPF1, YIPF2, YIPF3, YIPF4, YIPF5, YIPF6,
YIPF7, YME1L1, ZACN, ZAN, ZBTB11, ZDHHC1, ZDHHC11, ZDHHC11B, ZDHHC12, ZDHHC13, ZDHHC14, ZDHHC15, ZDHHC16, ZDHHC17, ZDHHC18, ZDHHC19, ZDHHC2, ZDHHC20, ZDHHC21, ZDHHC22, ZDHHC23, ZDHHC24, ZDHHC3, ZDHHC4, ZDHHC5,
ZDHHC6, ZDHHC7, ZDHHC8, ZDHHC9, ZFPL1, ZFYVE27, ZMPSTE24, ZMYM5, ZMYM6, ZNF333, ZNF511, ZNF511-PRAP1, ZNF584, ZNF66, ZNF816, ZNRF3, ZNRF4, ZP1, ZP2, ZP3, ZP4, ZPLD1, ZZEF1
